Lelliottia amnigena: curated Gene Ontology annotations
Source: UniProt-GOA
Evidence codes: EXP inferred from experiment

arylsulfate sulfotransferase activity (molecular function, GO:0047686)
- astA (Arylsulfate sulfotransferase AssT): enables, EXP PMID:10600454
